# primary bacterial infectious disease

Organism: Rattus norvegicus
Source: Alliance of Genome Resources disease annotations
Evidence codes: IEA electronic annotation

A bacterial infectious disease that results in infection by bacteria as a result of their presence or activity within the normal, healthy host, and their intrinsic virulence is, in part, a necessary consequence of their need to reproduce and spread.

Associated genes (9):
- Dhh (desert hedgehog signaling molecule): implicated via orthology, IEA based on hh (Dme)
- Duox1 (dual oxidase 1): implicated via orthology, IEA based on Duox (Dme)
- Duox2 (dual oxidase 2): implicated via orthology, IEA based on Duox (Dme)
- Gli1 (GLI family zinc finger 1): implicated via orthology, IEA based on ci (Dme)
- Gli2 (GLI family zinc finger 2): implicated via orthology, IEA based on ci (Dme)
- Gli3 (GLI family zinc finger 3): implicated via orthology, IEA based on ci (Dme)
- Ihh (Indian hedgehog signaling molecule): implicated via orthology, IEA based on hh (Dme)
- Shh (sonic hedgehog signaling molecule): implicated via orthology, IEA based on hh (Dme)
- Smo (smoothened, frizzled class receptor): implicated via orthology, IEA based on smo (Dme)

Further genes annotated to more specific terms (187):
Abcb1a, Abcb1b, Ache, Ada, Adipoq, Akt1, Alox5, Antxr2, Atf3, Bche, Bpi, Btnl2, C3, Ccl1, Ccl12, Ccl2, Ccl20, Ccl22, Ccl5, Ccr2, Ccr5, Cd14, Cd163, Cd1d1, Cd209a,
Cd209al1, Cd209al3, Cd209c, Cd209d, Cd209e, Cd209el1, Cd274, Cd36, Cd40, Cd40lg, Cd86, Cfb, Cftr, Chit1, Cish, Clec4m, Crp, Cxcl10, Cxcl9, Cyba, Cyp27b1, Cyp2b1, Cyp2b12, Cyp2b14, Cyp2b15,
Cyp2b2, Cyp2b21, Cyp2b3, Cyp2c24, Cyp2c55, Cyp2c6, Cyp2c66, Ddit3, Dusp14, Dusp14l1, Egfr, Ereg, F2, Fcgr1a, Flg, Foxp3, Gbe1, Gbp5, Gc, Ggt1, Gstm1, Gstm2, Gstt1, Gzma, H2-m10.6l,
Havcr2, Ido1, Ifna1, Ifna12l, Ifna4, Ifna4l1, Ifna5, Ifng, Ifngr1, Ifngr2, Igtp, Il10, Il12b, Il12rb1, Il13, Il15, Il17a, Il17f, Il18, Il1b, Il1rn, Il22, Il23r, Il27, Il33,
Il4r, Il6, Il6r, Irak1, Irak3, Irgm, Itih4, Jun, Kir3dl1, Klrk1, Lbp, LOC103691092, LOC120102174, LOC120103158, LOC120103159, LOC120103160, LOC120103161, LOC120103162, Lta, Marco, Mbl2, Mif, Mif-ps1, Mifl2, Mifl3,
Mifl4, Mill1, Mir155, Mir30a, Mmp9, Nat1, Nat2, Nat3, Nefl, Nfe2l2, Nfkbia, Nod2, Nos2, Nrg1, Pdcd1, Pdcd1lg2, Pde4a, Plaur, Ptgdr2, Ptpn22, Rora, Rorc, RT1-A1, RT1-A2, RT1-B,
RT1-Ba, RT1-Bb, RT1-CE1, RT1-CE11, RT1-CE14, RT1-CE16, RT1-CE2, RT1-Db1, RT1-Db2, RT1-Hb-ps1, RT1-M10-ps4, RT1-M2, RT1-S3, Serpinf1, Sftpa1, Slc11a1, Sp110, Spp1, Stat1, Stat4, Tap1, Tap2, Tirap, Tlr1, Tlr10,
Tlr2, Tlr4, Tlr5, Tlr6, Tlr8, Tlr9, Tnc, Tnf, Tnfrsf1b, Trem1, Trem2, Vdr

Identifier: DOID:0050338
Synonyms: primary bacterial infectious diseases
Parent terms: is a bacterial infectious disease
Child terms with annotated genes: Buruli ulcer disease (1); salmonellosis (9); leprosy (20); legionellosis (3); brucellosis (3); Q fever (1); spotted fever (2); rhinoscleroma (3); listeriosis (2); Lyme disease (7); cholera (2); leptospirosis (5); Mycobacterium avium complex disease (19); plague (2); tuberculosis (158); syphilis (5); melioidosis (15); anthrax disease (1)
